Organism: Schizosaccharomyces pombe
Source: PomBase single-locus phenotype annotations

Genes whose perturbation gives this phenotype (1):
- ndk1: ndk1-dn (amino_acid_mutation, Not assayed or wild type, Enzyme assay data) PMID:7499258; ndk1delta (deletion, Enzyme assay data) PMID:7499258

Phenotype: decreased nucleoside diphosphate kinase activity
A molecular function phenotype in which the observed rate of nucleoside diphosphate kinase activity is decreased.
Identifier: FYPO:0001998
Synonyms: reduced nucleoside diphosphate kinase activity
Parent terms: is a decreased catalytic activity; is a abnormal nucleoside diphosphate kinase activity
